mir106b
Homo sapiens, Harmonizome dataset GeneRIF Biological Term Annotations

Set type: biological term
Association: gene-biological term associations from literature-supported statements describing functions of genes
Measurement: association by literature curation

Genes (16):
- APC (APC regulator of Wnt signaling pathway)
- APP (amyloid beta precursor protein)
- CDKN1A (cyclin dependent kinase inhibitor 1A)
- FBXW11 (F-box and WD repeat domain containing 11)
- ITCH (itchy E3 ubiquitin protein ligase)
- MIR106B (microRNA 106b)
- MIR15B (microRNA 15b)
- MIR20A (microRNA 20a)
- MIR221 (microRNA 221)
- MIR25 (microRNA 25)
- MIR93 (microRNA 93)
- PTEN (phosphatase and tensin homolog)
- RUNX3 (RUNX family transcription factor 3)
- SNAI1 (snail family transcriptional repressor 1)
- TGFB1 (transforming growth factor beta 1)
- TP73 (tumor protein p73)
